# resistance to phenylglyoxal

Organism: Schizosaccharomyces pombe
Source: PomBase single-locus phenotype annotations

An increased chemical resistance phenotype observed in the vegetative growth phase of the life cycle in which cells grow in the presence of a higher concentration of phenylglyoxal than normal.

Genes whose perturbation gives this phenotype (3):
- phb2 (prohibitin Phb2): phb2delta (deletion, cell growth assay) PMID:30181366; phb2+ (wild_type, Overexpression, cell growth assay) PMID:30181366
- pap1 (DNA-binding transcription factor, oxidative stress-responsive Pap1/Caf3): pap1+ (wild_type, Overexpression, cell growth assay) PMID:30181366
- phb1 (prohibitin Phb1): phb1delta (deletion, cell growth assay) PMID:30181366

Identifier: FYPO:0007034
Synonyms: resistance to 2-oxo-2-phenylacetaldehyde; resistance to phenylglyoxal during vegetative growth; resistant to phenylglyoxal
Parent terms: is a increased resistance to chemical during vegetative growth
